Transcription factor: TBX2 (T-box transcription factor 2)
Species: Homo sapiens
Database: ChEA3 tissue library, urinary
Content: genes co-expressed with the factor in samples of this tissue

Co-expressed genes (300):
ARHGEF10L, ERBB2, PLXNB1, MCF2L, CHAD, RGL2, RERE, MLLT6, SMAD6, SHANK2, DNAAF9, DNM2, ENGASE, TMEM63A, PGAP3, KAZN, FRY, GATA2, CTDSP1, UBA7, CGN, ADCY6, ERBB3, RGL3, SPINK1,
DENND2D, FER1L4, SH3GLB2, KLHDC7A, TRAPPC9, ADD1, TRAK1, IFT140, ACER2, FCSK, GPRC5C, TRAPPC12, MSI2, SLC35E2B, MADD, GGT6, NISCH, TMCO4, PPFIBP2, JMJD7-PLA2G4B, ARHGEF17, LLGL2, GRB7, KIF13B, TLE2,
CACNA1D, NUMA1, ZNF862, SOX13, TNS2, LMF1, LTBP3, SH3YL1, ACCS, EXOC7, TRPM4, CAPN5, TRERF1, ZNF439, SNX1, ECHDC2, BCAM, TMEM204, HIP1R, ARSD, ARHGEF16, GCNT4, MAPK10, SORL1, DGLUCY,
WWP2, KCNC3, KIAA1217, HDAC7, PLA2G6, SLC23A2, H6PD, MINDY1, PLA2G2F, BAIAP3, ZNF528, ROGDI, KSR2, MECOM, SCAP, ZNF662, NOTCH3, VWA1, PLA2G4F, TMEM198B, TOX3, SGPL1, ANKS1A, NHERF2, MAU2,
GSTM3, PLPP1, SHROOM2, TBX3, NRIP2, COL27A1, CYP4B1, PGPEP1, CPAMD8, ATOH8, EPB41L1, KIF12, DHRS2, D2HGDH, PLEKHA6, POM121L6P, TBC1D1, RNF113B, FARP1, PLEKHA7, VSIG2, PLEKHH1, PPP1R3C, RSRP1, CLUHP3,
DEGS2, CLMN, NYNRIN, RBPMS, STAT6, SH2B1, NPIPB5, CMYA5, OBSCN, SRC, MAN2C1, IPO5P1, ALOX5, CCSER1, AP000769.1, KANK1, CICP14, EVPL, HOXB3, SMIM5, MYO15B, PPP1R13B, ABO, NADSYN1, ANKRD65,
HOOK2, PDGFRB, WASH5P, KLHL3, CYP4F12, NBEAL2, GTF2IRD2B, MYLIP, ENOSF1, SARM1, CALCOCO1, TMEM184A, CYP4Z2P, PIK3C2B, FAAH, ME3, PSD4, PATJ, CHD3, TNS3, ARFGEF3, AHSA2P, PRR35, RPL37P1, RABEP2,
ZNF83, POU3F3, AIFM3, METRNL, PLEKHM1P1, CASZ1, EXOC3L2, ACP6, BBS1, EPS8L1, MPPED2, SLC44A3, BNIP3P16, GORASP1, ITPKB, DELE1, TBC1D9, EPOR, PLEKHG3, CBX7, KCNQ1, MYO6, KRTAP5-9, ZNF440, MRPS21P9,
RALGPS1, P4HTM, ARAP1, NPAS2, IQSEC1, EMX1, ABTB1, SNX29, PAQR7, INSR, RECQL5, SZT2, PTPN3, SLC38A10, PIGQ, FCGBP, FHIP2B, ZNF44, CHKB, CRTAC1, DAB2IP, ACOX3, FCGRT, NFAT5, CROT,
ZXDC, SMTNL2, ZNF354B, HS6ST1, SHROOM1, NDRG2, MUM1, ZACN, DNAH1, CCNG2, BICDL2, ARID1B, TRPV4, ZNF91, POLM, TMEM94, MAPK8IP3, ZNF433, ATP8B1, ACOX1, ZNF69, TNK2, CHRD, PCMTD2, SUOX,
PLCH2, ANXA9, RAPGEF3, CTD-2331H12.5, RP11-556O9.4, PWWP2B, KIFC3, STK32A, SNED1, PLXNB2, ADAMTSL2, IGFBP4, TTLL3, PADI3, ZNF704, SLC12A7, ACOXL, RAB11FIP4, SCGB2B3P, KRTAP5-7, CAB39L, TMC4, ACAD10, IKBKB, ZNF626,
GAK, SGSM2, HECTD2, RAB11FIP3, EPN3, PALM, RP11-216M21.1, TRAV31, ZNF486, SMG1P1, VGLL4, CASKIN2, MZF1, ARSDP1, ARHGAP27, CTSH, NHLRC4, GSTM2, TRIM8, ACOT11, RALGAPA2, SYTL2, ACSF2, TSPAN9, RP11-180P8.4
